# detection of lipopolysaccharide

Organism: Gallus gallus
Source: Gene Ontology annotations
Aspect: biological process
Evidence codes: IBA biological aspect of ancestor; IEA electronic annotation

The series of events in which a lipopolysaccharide stimulus is received by a cell and converted into a molecular signal. Lipopolysaccharide is a major component of the cell wall of gram-negative bacteria.

Genes annotated directly (4):
- LY96 (lymphocyte antigen 96): involved in, IBA; IEA
- NR4A1 (nuclear receptor subfamily 4 group A member 1): involved in, IEA
- SCARB1 (scavenger receptor class B member 1): involved in, IEA
- TLR4 (toll like receptor 4): involved in, IBA; IEA

Identifier: GO:0032497
Synonyms: detection of LPS
Parent terms: is a detection of molecule of bacterial origin; is a response to lipopolysaccharide
